Set: Flat Face
Species: Homo sapiens
Database: Harmonizome dataset DisGeNET Gene-Phenotype Associations
Description: Absence of concavity or convexity of the face when viewed in profile. (Human Phenotype Ontology, HP_0012368)
Link: https://www.disgenet.org/browser/0/1/0/C1853241
Set type: phenotype
Association: gene-phenotype associations curated from genetic association studies
Measurement: genetic association by data aggregation from genome-wide association and other genetic association studies

Genes (83):
ADAMTS3, AMER1, AMMECR1, ATP6V0A2, ATRX, B3GALT6, BPNT2, BRPF1, CAMK2G, CCBE1, CDCA7, CDH1, CDH11, CDK13, COL11A1, COL2A1, COL3A1, COL9A1, COL9A2, COL9A3, CTNND1, DCPS, DNMT3B, DVL1, DVL3,
EBP, EHMT1, FAT4, FGFR2, FGFR3, FLNA, FLNB, GATA1, GPC6, GUSB, HELLS, HSPG2, HUWE1, KCNQ1, KIAA0753, KIDINS220, KMT2A, LONP1, LOXL3, MAF, MAPRE2, MATN3, MYH3, PAK3, PAX3,
PEX1, PEX10, PEX11B, PEX12, PEX13, PEX14, PEX16, PEX19, PEX2, PEX26, PEX3, PEX5, PEX6, PEX7, PLOD3, PPP2R3C, ROR2, SLC26A2, SLC39A8, SMC1A, SOX9, SUMF1, TAPT1, TBX22, TMCO1,
TMEM70, TPP1, TRIP11, TUBB, TWIST1, WNT5A, XYLT1, ZBTB24
